Organism: Danio rerio
Source: FishEnrichr library Anatomy GeneRIF
Set type: genes linked to the term through PubMed papers that mention both

Genes (10):
- lnx2a (ligand of numb-protein X 2a)
- jag1b (jagged canonical Notch ligand 1b)
- leg1.1 (liver-enriched gene 1, tandem duplicate 1)
- epas1b (endothelial PAS domain protein 1b)
- ptf1a (pancreas associated transcription factor 1a)
- cftr (CF transmembrane conductance regulator)
- nr5a2 (nuclear receptor subfamily 5, group A, member 2)
- jag2b (jagged canonical Notch ligand 2b)
- bhlha15 (basic helix-loop-helix family, member a15)
- lnx2b (ligand of numb-protein X 2b)

Set: exocrine pancreas
